Gene set: PMC3562341-pone.0050695.s008.xlsx-Tabelle1-down Regulated Genes
Species: Homo sapiens
Database: Enrichr library Rummagene signatures
Study: PMC3562341
Set type: gene sets mined from supplementary tables of open-access papers
Resource: https://rummagene.com/

Labelled down (348):
SLC25A12, NKG7, CUTA, ANP32CP, ACOT13, TRAT1, GNPDA1, TNFSF8, ICOS, LRRN3, EOGT, TIMM21, DUS2, MLLT11, OR52I1, FHL3, CD3G, PARPBP, WDR12, TOPBP1, ALKBH8, POLR3G, FLVCR1, COPRS, INTS13,
CCR1, GZMB, GOT2, RAD21, ALKBH2, NUP37, IPO4, HELLS, PLGRKT, BICD1, ALDH1B1, KNTC1, DUSP7, TSHZ2, TYW3, MID1IP1, CD109, TMEM216, MTMR4, HDAC8, CD27, QTRT2, ARHGAP15, FAM135A, CCDC43,
LDAH, CIDEB, RNF214, UROD, TMEFF1, MCM5, ADCY3, MAPK13, TGDS, FYB1, KLHL23, PRMT3, CNGA1, SIRPG, CABP5, GIMAP7, LTA, FSD1L, TAS2R4, SLC25A37, CD84, NUFIP1, NDUFAB1, SLC39A11, IL1R2,
ACSL5, SGO1, CCL1, MMS22L, CX3CR1, DCAF17, CDC20, PCED1B, IL10, MRPS23, FANCI, GIMAP4, SLC25A13, SLC31A1, MVB12A, VARS1, RRP9, TBC1D19, STIL, ATN1, CHEK1, IL1A, HIVEP1, IL18RAP, BRIP1,
ATE1, KCNQ5, OSM, P2RY14, NUBPL, LIAS, GPR82, TMEM97, CEPT1, JAML, HK2, KIF18A, MRPS24, FTSJ3, PEX12, GZMH, ECH1, VDR, ACSM3, GPR171, MCM2, ICA1L, DIS3L, NPPC, CYP1B1,
POLG2, MRS2, PDIA6, ABCC4, MRPL51, PSMB5, RITA1, FKBP4, HSPB1, TMEM254, BDH1, GPR19, NAT1, PRMT5, UTP20, KCNAB2, PSTPIP2, INPP4B, SLC18B1, STING1, SNX33, SCFD2, ODR4, GPR141, CD63,
EBNA1BP2, ACAA2, FASTKD1, ZNF593, XPO1, CSF2, LYAR, CHRNA6, CCDC86, CUL5, ELAC2, OXCT1, SCIMP, CCDC125, ST6GAL1, PLAC8, ERCC2, F5, TIMCC, EIF2AK2, IL2RB, STOML2, XRCC2, MED24, FERMT3,
NUP107, AGL, MRPS34, SHMT1, KIF11, WDR3, SFXN1, BYSL, E2F5, SASH3, SPAG8, EXD2, GPD1L, ITGAL, CDC6, LYPLA1, ZWILCH, PIGK, CDCA7L, WDR76, NFE2L3, IL23A, SLC39A8, HIVEP3, SELL,
RAD51AP1, ZMPSTE24, NAT2, USP46, NDUFA9, INPP5D, QRSL1, VPS52, EED, DHX33, POLE2, EXOSC7, TTK, PFKM, GALM, IL1R1, POP1, MCM7, GLA, INTS6L, PLK4, IL22, TIPIN, IKZF1, GPR174,
OSGEPL1, SELPLG, COPS6, MCM8, VPS35L, NARS2, DCTD, IGF2, ACY1, TUBGCP4, SNUPN, GINS1, ALCAM, CUEDC2, CDK5, CD226, ANP32E, SMARCAD1, NUDT12, L3MBTL3, RFC4, SLC5A6, MRPL45, ALG8, DYNC2LI1,
INTS3, PTPA, ALG14, SLC27A2, RFC3, PDCD2L, SMC2, HPDL, APOL6, RPP30, PARP9, GLIS3, PEMT, WDHD1, KLF7, CXCR3, LRP6, TRPS1, KLHL31, ALDH18A1, IPO11, OR13D1, SLC35B4, ZC3HAV1L, DCLRE1A,
BDH2, FAM174A, BAG2, PRORP, ANP32A, PLD6, DDIAS, OAS2, CXCL13, ANKRD22, TFEC, GEMIN6, FAM221A, ASPHD2, GNGT2, PRIM1, CD4, RAD51C, CISD1, FKBP14, POLR3F, ATAD5, SUV39H1, OR52I2, GLT8D1,
RUVBL1, ACER3, POGLUT1, CENPQ, PAK1IP1, THRA, DPP4, ECT2, NOB1, ATAD2B, NUP35, FAM216A, UTP15, PNPT1, IL3, TIGIT, FCMR, CISH, FANCM, HAVCR2, GINS2, POLD3, TTC27, COQ3, TMEM94,
CD80, LIF, KDELR1, CTLA4, MSANTD3-TMEFF1, SIRPB1, PPIL1, RUVBL2, FAM78A, EXTL2, DTL, RAB5IF, PNPO, MTHFD1, MCPH1, CYSLTR2, UFSP2, IL13, CORO1A, ARHGEF6, KIAA0753, MRPL1, CCDC138
